Organism: Homo sapiens
Source: Enrichr
Each entry lists genes read from a pathway figure of a published paper.

ACE2, ACE, ADAM17, MAK, TMPRSS2 (PMC7439917 F1)
MMP7, SP1, MMP2, CTNNB1, MYC (PMC7486896 F8)
CYP3A41A, CYP2C66, CYP3A41B, CYP2C65, CYP3A11, CYP3A44, CYP3A16 (PMC7664983 F1)
PICALM, LRP2, VLDLR, MMP9, MFSD2A (PMC5679168 F1)
PINK1, USP21, OTULIN, MFN2, USP2, OTUB1 (PMC4441763 F4)
LEF1, GSK3B, APC, LRP6, LRP5 (PMC5435970 F7)
SFRP5, BMP2, WNT8B, HMGB1, PTH1R, MSX2, SIRT1, RUNX2 (PMC7246472 F2)
GSK3B, CSNK1A1, APC, CTNNB1, PPARG, AXIN1, ZBTB20 (PMC7873381 GA1)
PIGQ, LDHA, PFKL, MYC, GAPDH-PS15, GAPDH, GPI (PMC7268348 F7)
MVK, MTHFR, GAPDH-PS15, MET, MVD, GAPDH (PMC5734045 F2)
FECH, ALAS2, HMBS, ALAS1, UROD, UROS, CPOX, PPOX (PMC7685213 F1)
MYD88, MAK, TRAF1, REL, TRAF3, TRAF2, NLK (PMC7290580 F3)
NNMT, NAMPT, NRK, AOX1, SIRT1 (PMC6469996 F6)
TRPC6, TRPC7, TRPC4, TRPC3, TRPC1 (PMC7017417 F1)
ACE2, EGF, ACE, TGFA, HIF1A, MTOR (PMC7352181 F3)
AR, ABR, AIP, ARNT, AHR (PMC7287590 F3)
LCK, CD96, APC, FYN, GRB2, CD226, TIGIT (PMC5902028 F2)
ABCG8, ABCA1, FAS, SCAP, CYP7B1, ABCG5 (PMC6996149 F2)
FURIN, MAK, IL6R, HAMP, ERFE, MTOR (PMC7983022 F1)
POMC, MC2R, GIPR, ARMC5, AVPR1A (PMC6113920 F1)
NPM1, FLT3, AXL, DNMT3A, MAK (PMC7756118 F6)
MTRR, DNMT3A, DNMT3B, MTHFR, MTR, DNMT1 (PMC3482366 F1)
RHEB, PSAT1, ASNS, PHGDH, ATF4 (PMC6592760 F2)
GGCT, GCLC, RRM1, ODC1, GSS, SRM, OPLAH (PMC6829368 F9)
STAT1, STAT3, JAK3, JAK1, JAK2 (PMC6602412 F3)
CCR2, CCL12, PPARA, MAK, CCL2, FOXO1 (PMC8109088 F8)
BCR, IL21, LAG3, IFNG, CXCR5, TLR7 (PMC7747191 F2)
IL21, STAT3, JAK3, JAK1, JAK2 (PMC7563911 F4)
CD4, CCL12, CCL5, SIRPA, CCL2, CD47, FOXP3 (PMC7013084 F1)
MAVS, TBK1, PEX11B, PEX7, IRF3, PEX2, PEX13 (PMC7746852 F3)
TG, FGF21, FGFR1, VLDLR, ATF4 (PMC5985050 F8)
IL10, CCL22, TAP1, NLRC5, MUC16 (PMC7400772 F1)
GSK3B, TAFAZZIN, MYC, BCL2, CASP3, EGFR, MCL1 (PMC7247570 F3)
CD4, CD28, CTLA4, MLN, IL2 (PMC7292335 F1)
TLR2, MYD88, TBK1, TRAF6, IRF3, TLR9, TIRAP, TLR3 (PMC6349487 F3)
MYD88, SYK, CARD9, BCL10, TNF, MALT1 (PMC6928039 F7)
SMAD3, SMAD2, SMAD5, SMAD4, SMAD1 (PMC7730716 F1)
TGFB1, SMAD3, SMAD2, TG, MTOR, EIF2A, TLR4, ATF4 (PMC7193283 F4)
SMAD3, SMAD2, SMAD4, PAX8, SMAD7 (PMC7205985 F7)
TGFB1, UCP2, SIRPA, CD47, CD36 (PMC8040975 F3)

Collection: PFOCR Pathways 2023
